wrist
Mus musculus, Alliance of Genome Resources curated wild-type expression

Identifier: EMAPA:32784
Parent terms: part of forelimb
Aspect: anatomical structure

Genes expressed here (9):
- Cdh5 (cadherin 5): (TS23, RNA in situ) PMID:30225906
- Foxd2 (forkhead box D2): (TS22, RNA in situ) PMID:9510020
- Gdf5 (growth differentiation factor 5): (TS22, RNA in situ) PMID:19235716
- Hoxa11 (homeobox A11): (TS27, knock-in reporter) PMID:34010606; (TS23, knock-in reporter) PMID:34010606; 6 more
- Hoxd11 (homeobox D11): (TS27, RNA in situ) PMID:34010606
- Igf1 (insulin-like growth factor 1): (TS22, RNA in situ) PMID:10926090
- Myod1 (myogenic differentiation 1): (TS23, RNA in situ) PMID:30225906; (TS22, RNA in situ) PMID:30225906
- Pax1 (paired box 1): (TS22, RNA in situ) PMID:7607069
- Tppp3 (tubulin polymerization-promoting protein family member 3): (TS22, RNA in situ) PMID:19235716
